Organism: Gallus gallus
Source: Gene Ontology annotations
Aspect: biological process
Evidence codes: IBA biological aspect of ancestor; IEA electronic annotation; ISS sequence or structural similarity; TAS traceable author statement

Genes annotated directly (8):
- CBLL1 (Cbl proto-oncogene like 1): involved in, ISS
- KNG1 (kininogen 1): involved in, IBA; IEA
- LAMB1 (laminin subunit beta 1): involved in, IEA; ISS
- PLXNB2 (plexin B2): involved in, IBA
- PLXNB3 (plexin B3): involved in, IBA; IEA
- PLXND1 (plexin D1): involved in, IBA
- RIPOR2 (RHO family interacting cell polarization regulator 2): involved in, ISS
- TGFB2 (transforming growth factor beta 2): involved in, TAS PMID:17587820

Genes annotated directly: involved in, IEA (12):
- A0A8V0ZRK3
- ADAM10 (ADAM metallopeptidase domain 10)
- DACT2 (dishevelled binding antagonist of beta catenin 2)
- DSCAM
- DUSP1 (dual specificity phosphatase 1)
- DUSP22 (dual specificity phosphatase 22)
- EPHA4 (EPH receptor A4)
- EPHB2 (EPH receptor B2)
- ERBB3 (erb-b2 receptor tyrosine kinase 3)
- LPXN (leupaxin)
- PDE3B (phosphodiesterase 3B)
- SEMA4D (semaphorin 4D)

Shown not to apply (2):
- TGFB3 (transforming growth factor beta 3): involved in, TAS PMID:17587820
- TGFBR2 (transforming growth factor beta receptor 2): involved in, TAS PMID:17587820

Further genes annotated to more specific terms (103):
- RC3H2 (ring finger and CCCH-type domains 2)
- BMP2 (bone morphogenetic protein 2)
- FZD4 (frizzled class receptor 4)
- TBX21 (T-box transcription factor 21)
- LOXL3 (lysyl oxidase like 3)
- CEBPB (CCAAT/enhancer binding protein beta)
- SH2B3 (SH2B adaptor protein 3)
- APOA1 (apolipoprotein AI)
- SEMA3E (semaphorin 3E)
- ADIPOQ (adiponectin, C1Q and collagen domain containing)
- PRKAR1A (protein kinase cAMP-dependent type I regulatory subunit alpha)
- AP1AR (adaptor related protein complex 1 associated regulatory protein)
- VTCN1 (V-set domain containing T cell activation inhibitor 1)
- PTEN (phosphatase and tensin homolog)
- ARHGAP6 (Rho GTPase activating protein 6)
- DUSP3 (dual specificity phosphatase 3)
- SPOCK1 (SPARC/osteonectin, cwcv and kazal like domains proteoglycan 1)
- CBLB (Cbl proto-oncogene B)
- RUNX3 (runt related transcription factor 3)
- PTK2 (protein tyrosine kinase 2)
- ARG2 (arginase 2)
- DMTN (dematin actin binding protein)
- LGALS3 (galectin 3)
- BCL6 (BCL6 transcription repressor)
- TMEM131L (transmembrane 131 like)
- NOTCH1 (notch 1)
- CDH2 (cadherin 2)
- CD9 (CD9 molecule)
- TBCD (tubulin folding cofactor D)
- JAG1 (jagged canonical Notch ligand 1)
- GLI3 (GLI family zinc finger 3)
- PTPN22 (protein tyrosine phosphatase non-receptor type 22)
- ASS1 (argininosuccinate synthase 1)
- IHH (indian hedgehog)
- EPHA2 (EPH receptor A2)
- MMP2 (matrix metallopeptidase 2)
- ZNF703 (zinc finger protein 703)
- DLC1 (DLC1 Rho GTPase activating protein)
- RCC2 (regulator of chromosome condensation 2)
- PAG1 (phosphoprotein membrane anchor with glycosphingolipid microdomains 1)
- BMP4 (bone morphogenetic protein 4)
- RGCC (regulator of cell cycle)
- FOXJ1 (forkhead box J1)
- SEMA6A (semaphorin 6A)
- ZBTB7B (zinc finger and BTB domain containing 7B)
- THBS1 (thrombospondin 1)
- RC3H1 (ring finger and CCCH-type domains 1)
- PTPRC (protein tyrosine phosphatase, receptor type C)
- TNFRSF21 (TNF receptor superfamily member 21)
- NF2 (neurofibromin 2)
- BMP6 (bone morphogenetic protein 6)
- FYN (FYN proto-oncogene, Src family tyrosine kinase)
- GPNMB (glycoprotein nmb)
- LAPTM5 (lysosomal protein transmembrane 5)
- ACER2 (alkaline ceramidase 2)
- PHLDB2 (pleckstrin homology like domain family B member 2)
- SCRIB (scribble planar cell polarity protein)
- SDC4 (syndecan 4)
- JAM3 (junctional adhesion molecule 3)
- IRF1 (interferon regulatory factor 1)
- C1QTNF1 (C1q and TNF related 1)
- JAK3 (Janus kinase 3)
- AKNA (AT-hook transcription factor)
- MELTF (melanotransferrin)
- ASCL2 (achaete-scute family bHLH transcription factor 2)
- AJAP1 (adherens junctions associated protein 1)
- SPRY4 (sprouty RTK signaling antagonist 4)
- A0A8V0YHD2
- CBL (Cbl proto-oncogene)
- KANK1 (KN motif and ankyrin repeat domains 1)
- ITGB1BP1 (integrin subunit beta 1 binding protein 1)
- CRTAM (cytotoxic and regulatory T-cell molecule)
- CUL5 (cullin 5)
- GLMN (glomulin, FKBP associated protein)
- CAPN2 (calpain 2)
- DLG5 (discs large MAGUK scaffold protein 5)
- CSK (C-terminal Src kinase)
- ACTN4 (actinin, alpha 4)
- CDH7 (cadherin 7)
- CASK (calcium/calmodulin dependent serine protein kinase)
- CDH1 (cadherin 1)
- PPARA (peroxisome proliferator activated receptor alpha)
- FAM107A (family with sequence similarity 107 member A)
- WNK1 (WNK lysine deficient protein kinase 1)
- SWAP70 (switching B cell complex subunit SWAP70)
- PODXL (podocalyxin like)
- IL10 (interleukin 10)
- FZD7 (frizzled class receptor 7)
- CYP1B1 (cytochrome P450 family 1 subfamily B member 1)
- A0A8V0YZH6
- ZC3H12A (zinc finger CCCH-type containing 12A)
- MYOC (myocilin)
- VSIR (V-set immunoregulatory receptor)
- UFL1 (UFM1 specific ligase 1)
- TRPV4 (transient receptor potential cation channel subfamily V member 4)
- ANXA1 (annexin A1)
- LAG3 (lymphocyte activating 3)
- EPCAM
- GDPD2 (glycerophosphodiester phosphodiesterase domain containing 2)
- PPM1F (protein phosphatase, Mg2+/Mn2+ dependent 1F)
- SOX9 (SRY-box 9)
- RNF7 (ring finger protein 7)
- NEXMIF (neurite extension and migration factor)

GO term: negative regulation of cell adhesion
Any process that stops, prevents, or reduces the frequency, rate or extent of cell adhesion.
Identifier: GO:0007162
Synonyms: down regulation of cell adhesion; down-regulation of cell adhesion; downregulation of cell adhesion
Parent terms: is a regulation of cell adhesion; is a negative regulation of cellular process
Regulates: negatively regulates cell adhesion
Child terms with annotated genes: negative regulation of cell adhesion involved in substrate-bound cell migration (2); negative regulation of cell-substrate adhesion (34); negative regulation of cell-cell adhesion (69); negative regulation of cell adhesion mediated by integrin (7); negative regulation of cell adhesion involved in sprouting angiogenesis (1)
